parasegment 12
Drosophila melanogaster, FlyBase phenotype annotations (phenotypic class, or the anatomical structure affected)

Embryonic metameric unit comprising the posterior compartment of abdominal segment 6 and the anterior compartment of abdominal segment 7.

Identifier: FBbt:00000150
Parent terms: is a parasegment

Genes whose perturbation gives this phenotype (5):
- abd-A (abdominal A): abd-A<MX1> PMID:2575516; abd-A<P10> PMID:1680047; abd-A<iab3-277> PMID:1680047; 7 more
- Abd-B (Abdominal B): Abd-B<iab-7.280> PMID:16818450; Abd-B<M4> PMID:16453854; Abd-B<iab8-rv75> (somatic clone) PMID:16453854; 41 more
- eIF4A (eukaryotic translation initiation factor 4A): eIF4A<162-7> PMID:8455559; eIF4A<162-5> PMID:8455559; eIF4A<162-18> PMID:8455559; 1 more
- ftz (fushi tarazu): ftz<13> PMID:8852847; ftz<unspecified>; ftz<11> PMID:8852847
- ftz-f1 (ftz transcription factor 1): ftz-f1<209> PMID:14654217
